Organism: Homo sapiens
Source: Enrichr library Jensen TISSUES (part 4 of 4)
Set type: genes or proteins expressed in a tissue or cell type
Resource: http://tissues.jensenlab.org/

Genes, continued:
SF3B4, SF3B5, SF3B6, SFMBT1, SFMBT2, SFN, SFPQ, SFR1, SFRP1, SFRP2, SFRP5, SFSWAP, SFT2D1, SFT2D2, SFTPA1, SFTPB, SFTPC, SFTPD, SFXN1, SFXN2, SFXN3, SFXN4, SFXN5, SGCA, SGCB,
SGCG, SGCZ, SGF29, SGIP1, SGK1, SGMS1, SGMS2, SGO1, SGPL1, SGPP1, SGSH, SGSM1, SGSM2, SGSM3, SGTA, SGTB, SH2B3, SH2D1B, SH2D3A, SH2D3C, SH2D4A, SH2D4B, SH2D5, SH2D6, SH2D7,
SH3BGRL2, SH3BP2, SH3BP4, SH3BP5L, SH3D19, SH3GL1, SH3GL2, SH3GLB1, SH3GLB2, SH3KBP1, SH3PXD2A, SH3PXD2B, SH3RF3, SH3TC1, SH3TC2, SH3YL1, SHANK1, SHANK2, SHANK3, SHARPIN, SHB, SHC1, SHC2, SHC3, SHCBP1,
SHE, SHF, SHFL, SHH, SHISA3, SHISA4, SHISA5, SHISA6, SHISA7, SHISAL1, SHISAL2B, SHKBP1, SHLD1, SHLD2, SHMT1, SHMT2, SHOC2, SHPK, SHPRH, SHROOM1, SHROOM2, SHROOM3, SHROOM4, SHTN1, SIAE,
SIAH1, SIDT1, SIGIRR, SIGLEC11, SIGLEC5, SIGLEC6, SIGLEC7, SIGLEC8, SIGLEC9, SIGLECL1, SIGMAR1, SIK1, SIK2, SIK3, SIKE1, SIL1, SIM1, SIM2, SIN3A, SIN3B, SIPA1, SIPA1L1, SIPA1L2, SIPA1L3, SIRAL1,
SIRAL2, SIRPA, SIRPB1, SIRPB2, SIRPD, SIRT1, SIRT2, SIRT3, SIRT4, SIRT5, SIRT7, SIT1, SIX1, SIX2, SIX4, SIX5, SIX6, SKA1, SKA2, SKA3, SKAP1, SKAP2, SKI, SKIC3, SKIC8,
SKIDA1, SKIL, SKOR1, SKOR2, SKP1, SKP2, SLA, SLAIN1, SLAIN2, SLAMF6, SLAMF7, SLAMF9, SLBP, SLC10A1, SLC10A2, SLC10A3, SLC10A4, SLC10A6, SLC10A7, SLC11A2, SLC12A2, SLC12A3, SLC12A4, SLC12A6, SLC12A7,
SLC12A8, SLC13A1, SLC13A3, SLC14A2, SLC15A1, SLC15A3, SLC15A4, SLC15A5, SLC16A1, SLC16A12, SLC16A14, SLC16A3, SLC16A7, SLC17A2, SLC17A3, SLC17A4, SLC17A5, SLC17A6, SLC17A7, SLC18A2, SLC18B1, SLC19A2, SLC19A3, SLC19A4P, SLC1A1,
SLC1A4, SLC1A5, SLC1A7, SLC20A1, SLC20A2, SLC22A1, SLC22A11, SLC22A12, SLC22A14, SLC22A16, SLC22A17, SLC22A2, SLC22A23, SLC22A24, SLC22A25, SLC22A3, SLC22A5, SLC22A7, SLC23A1, SLC23A2, SLC23A3, SLC24A1, SLC24A2, SLC24A3, SLC25A10,
SLC25A11, SLC25A12, SLC25A13, SLC25A15, SLC25A2, SLC25A20, SLC25A21, SLC25A22, SLC25A23, SLC25A24, SLC25A25, SLC25A26, SLC25A27, SLC25A3, SLC25A30, SLC25A31, SLC25A32, SLC25A33, SLC25A36, SLC25A37, SLC25A38, SLC25A40, SLC25A42, SLC25A43, SLC25A53,
SLC26A1, SLC26A11, SLC26A2, SLC26A3, SLC26A4, SLC26A6, SLC26A8, SLC27A1, SLC27A2, SLC27A3, SLC27A4, SLC27A6, SLC28A2, SLC28A3, SLC29A1, SLC29A2, SLC29A3, SLC2A10, SLC2A14, SLC2A2, SLC2A3, SLC2A5, SLC2A6, SLC30A1, SLC30A2,
SLC30A3, SLC30A5, SLC30A6, SLC30A7, SLC30A9, SLC31A2, SLC32A1, SLC33A1, SLC34A1, SLC35A2, SLC35A3, SLC35B2, SLC35B3, SLC35B4, SLC35D2, SLC35D3, SLC35D4, SLC35E1, SLC35E2A, SLC35E2B, SLC35F4, SLC35F5, SLC35F6, SLC35H1, SLC36A1,
SLC36A4, SLC37A1, SLC37A2, SLC37A3, SLC38A1, SLC38A10, SLC38A11, SLC38A12, SLC38A2, SLC38A4, SLC38A5, SLC38A6, SLC38A7, SLC38A9, SLC39A1, SLC39A10, SLC39A13, SLC39A14, SLC39A2, SLC39A3, SLC39A5, SLC39A6, SLC39A8, SLC39A9, SLC41A1,
SLC41A2, SLC41A3, SLC43A1, SLC43A2, SLC43A3, SLC44A3, SLC44A5, SLC45A1, SLC45A4, SLC46A1, SLC46A2, SLC46A3, SLC47A1, SLC47A2, SLC49A3, SLC4A1, SLC4A10, SLC4A11, SLC4A1AP, SLC4A2, SLC4A4, SLC4A5, SLC4A7, SLC4A8, SLC4A9,
SLC50A1, SLC51B, SLC52A1, SLC5A1, SLC5A11, SLC5A3, SLC5A5, SLC5A6, SLC5A9, SLC60A2, SLC61A1, SLC66A1, SLC66A1LP, SLC67A2, SLC6A1, SLC6A11, SLC6A12, SLC6A13, SLC6A14, SLC6A17, SLC6A20, SLC6A3, SLC6A6, SLC6A7, SLC6A8,
SLC6A9, SLC71A2, SLC75A1, SLC7A2, SLC7A3, SLC7A4, SLC7A5, SLC7A6OS, SLC8A1, SLC8A3, SLC9A1, SLC9A2, SLC9A3, SLC9A5, SLC9A6, SLC9A8, SLC9A9, SLC9B1, SLC9B2, SLC9C1, SLC9C2, SLC9D1, SLCO4A1, SLCO4C1, SLCO5A1,
SLF1, SLF2, SLFN12L, SLFN14, SLFN5, SLIRP, SLIT2, SLIT3, SLITRK1, SLITRK2, SLITRK3, SLITRK4, SLITRK5, SLITRK6, SLK, SLMAP, SLN, SLPI, SLTM, SLU7, SLURP1, SLX1B, SLX4, SLX4IP, SLX9,
SMAD1, SMAD2, SMAD4, SMAD5, SMAD7, SMAD9, SMAP1, SMAP2, SMARCA2, SMARCA4, SMARCA5, SMARCAD1, SMARCAL1, SMARCB1, SMARCC1, SMARCC2, SMARCD1, SMARCE1, SMC1A, SMC3, SMC4, SMC5, SMC6, SMCO1, SMCO2,
SMCO3, SMCO4, SMCR8, SMDT1, SMG1, SMG6, SMG7, SMG8, SMG9, SMIM19, SMIM20, SMIM23, SMIM24, SMIM29, SMIM7, SMN2, SMO, SMOC1, SMOX, SMPD1, SMPD2, SMPD3, SMPD4, SMPDL3A, SMPDL3B,
SMS, SMTNL2, SMU1, SMURF1, SMYD1, SMYD2, SMYD3, SMYD4, SMYD5, SNAI1, SNAI2, SNAI3, SNAP23, SNAP29, SNAP47, SNAP91, SNAPC4, SNAPC5, SNAPIN, SNCA, SNCAIP, SNCG, SND1, SNED1, SNF8,
SNIP1, SNN, SNORC, SNRK, SNRNP200, SNRNP25, SNRNP27, SNRNP35, SNRNP40, SNRNP48, SNRNP70, SNRPA, SNRPA1, SNRPC, SNRPD2, SNRPG, SNTA1, SNTB1, SNTN, SNU13, SNUPN, SNW1, SNX1, SNX10, SNX11,
SNX12, SNX14, SNX15, SNX16, SNX17, SNX18, SNX21, SNX24, SNX25, SNX29, SNX3, SNX30, SNX31, SNX33, SNX4, SNX5, SNX7, SNX8, SNX9, SOAT1, SOAT2, SOBP, SOCS1, SOCS2, SOCS3,
SOCS5, SOCS6, SOD1, SOD2, SOFU1, SON, SORBS1, SORBS2, SORBS3, SORCS1, SORCS3, SORD, SORL1, SOS1, SOS2, SOST, SOWAHA, SOWAHB, SOWAHC, SOWAHD, SOX11, SOX17, SOX2, SOX30, SOX4,
SOX6, SOX7, SOX8, SOX9, SP1, SP100, SP110, SP140, SP2, SP3, SP4, SP6, SP8, SP9, SPA17, SPACA1, SPACA9, SPAG1, SPAG16, SPAG17, SPAG4, SPAG5, SPAG6, SPAG7, SPAG8,
SPANXB1, SPANXC, SPANXD, SPANXN4, SPARC, SPARCL1, SPART, SPAST, SPATA12, SPATA17, SPATA18, SPATA2, SPATA20, SPATA21, SPATA24, SPATA25, SPATA2L, SPATA31D1, SPATA31E1, SPATA31F1, SPATA31G1, SPATA31H1, SPATA32, SPATA33, SPATA45,
SPATA6, SPATA6L, SPATA7, SPATA9, SPATC1, SPATC1L, SPATS2, SPATS2L, SPC25, SPCS1, SPCS2, SPDL1, SPDYC, SPDYE1, SPDYE2, SPDYE4, SPECC1, SPEF2, SPEG, SPEN, SPG11, SPG21, SPHK1, SPHKAP, SPI1,
SPIC, SPICE1, SPIDR, SPIN1, SPIN2A, SPIN2B, SPINK1, SPINK4, SPINK5, SPINK6, SPINK8, SPINK9, SPINT1, SPIRE1, SPIRE2, SPMAP1, SPMIP10, SPMIP3, SPMIP5, SPMIP8, SPMIP9, SPNS1, SPOCD1, SPOCK1, SPOCK2,
SPON2, SPOP, SPOPL, SPP1, SPPL2A, SPR, SPRED1, SPRING1, SPRY1, SPRY2, SPRY3, SPRY4, SPRYD3, SPRYD4, SPRYD7, SPTA1, SPTAN1, SPTB, SPTBN1, SPTBN2, SPTBN4, SPTLC1, SPTLC2, SPTLC3, SPTY2D1,
SPX, SPZ1, SQLE, SQOR, SQSTM1, SRA1, SRARP, SRBD1, SRC, SRCAP, SRCIN1, SRD5A1, SRD5A3, SREBF2, SREK1, SREK1IP1, SRF, SRFBP1, SRGAP2, SRGAP3, SRL, SRM, SRMS, SRP19, SRP68,
SRP72, SRPK1, SRPK2, SRPK3, SRPRB, SRPX2, SRR, SRRD, SRRM1, SRRM2, SRRM3, SRRM4, SRRM5, SRRT, SRSF1, SRSF10, SRSF11, SRSF2, SRSF3, SRSF4, SRSF5, SRSF6, SRSF7, SRSF9, SS18,
SS18L1, SS18L2, SSB, SSBP1, SSBP2, SSC4D, SSC5D, SSH1, SSH2, SSH3, SSMEM1, SSR1, SSR3, SSR4, SSTR1, SSTR2, SSTR3, SSUH2, SSX1, SSX2, SSX2B, SSX2IP, SSX3, SSX4, SSX5,
ST13, ST3GAL1, ST3GAL3, ST3GAL6, ST6GAL1, ST6GAL2, ST6GALNAC1, ST6GALNAC4, ST6GALNAC6, ST7, ST8SIA1, ST8SIA4, ST8SIA5, ST8SIA6, STAB1, STAC, STAC2, STAG1, STAG2, STAG3, STAM, STAM2, STAMBP, STAMBPL1, STAR,
STARD10, STARD13, STARD3, STARD3NL, STARD4, STARD5, STARD6, STARD7, STARD9, STAT1, STAT2, STAT3, STAT4, STAT5A, STAT5B, STAT6, STAU1, STAU2, STBD1, STC1, STC2, STEAP1, STEAP2, STEEP1, STIM1,
STIM2, STING1, STIP1, STK10, STK11, STK11IP, STK16, STK17A, STK17B, STK26, STK31, STK32A, STK32B, STK32C, STK33, STK35, STK36, STK38, STK38L, STK39, STK4, STK40, STKLD1, STMN4, STN1,
STOM, STOML1, STOML2, STOML3, STON1, STON2, STOX1, STPG3, STPG4, STRA13, STRA6, STRADB, STRAP, STRBP, STRC, STRIP1, STRIP2, STRN, STRN3, STRN4, STS, STT3A, STT3B, STUB1, STX10,
STX11, STX12, STX16, STX18, STX19, STX2, STX3, STX5, STX6, STX8, STXBP1, STXBP2, STXBP3, STXBP4, STXBP5, STXBP6, STYK1, STYX, STYXL1, STYXL2, SUB1, SUCLA2, SUCLG1, SUCLG2, SUCO,
SUDS3, SUFU, SUGCT, SUGP1, SUGP2, SUGT1, SULF1, SULF2, SULT1C2, SULT1C3, SULT1E1, SULT2A1, SULT2B1, SUMF1, SUMF2, SUMO1, SUMO2, SUMO3, SUMO4, SUN3, SUOX, SUPT16H, SUPT20H, SUPT3H, SUPT4H1,
SUPT5H, SUPT6H, SUPT7L, SUPV3L1, SURF1, SURF2, SURF6, SUSD1, SUSD2, SUSD3, SUSD4, SUSD5, SUSD6, SV2A, SV2B, SV2C, SVBP, SVEP1, SVIL, SVIP, SVOP, SVOPL, SWAP70, SWI5, SWSAP1,
SWT1, SYAP1, SYBU, SYCE3, SYCP2L, SYCP3, SYDE1, SYDE2, SYF2, SYK, SYMPK, SYN1, SYNC, SYNCRIP, SYNDIG1, SYNDIG1L, SYNE1, SYNE2, SYNGR1, SYNGR2, SYNGR4, SYNJ1, SYNJ2, SYNJ2BP, SYNM,
SYNPO2L, SYNRG, SYP, SYPL1, SYPL2, SYT12, SYT14, SYT15, SYT16, SYT17, SYT2, SYT5, SYT6, SYT7, SYT8, SYT9, SYTL1, SYTL2, SYTL3, SYTL4, SYTL5, SYVN1, SZRD1, SZT2, TAB1,
TAB3, TAC1, TACC1, TACC2, TACC3, TACO1, TACR3, TACSTD2, TADA1, TADA2B, TADA3, TAF1, TAF10, TAF12, TAF13, TAF15, TAF1A, TAF1D, TAF1L, TAF4, TAF4B, TAF5, TAF6, TAF6L, TAF7,
TAF8, TAF9B, TAFA2, TAFA5, TAFAZZIN, TAGAP, TAGLN, TALDO1, TAMALIN, TAMM41, TANC2, TANGO6, TANK, TAOK1, TAOK2, TAOK3, TAPBPL, TAPT1, TARBP1, TARBP2, TARDBP, TARM1, TARS1, TARS2, TAS1R1,
TASOR, TASOR2, TASP1, TATDN2, TATDN3, TAX1BP1, TAX1BP3, TBATA, TBC1D1, TBC1D12, TBC1D13, TBC1D14, TBC1D15, TBC1D16, TBC1D19, TBC1D2, TBC1D20, TBC1D21, TBC1D22B, TBC1D23, TBC1D24, TBC1D25, TBC1D26, TBC1D2B, TBC1D3,
TBC1D30, TBC1D31, TBC1D32, TBC1D3B, TBC1D3C, TBC1D3F, TBC1D3H, TBC1D4, TBC1D5, TBC1D8, TBC1D8B, TBC1D9, TBC1D9B, TBCA, TBCB, TBCC, TBCD, TBCE, TBCEL, TBCK, TBK1, TBKBP1, TBL1X, TBL1XR1, TBL1Y,
TBL3, TBP, TBPL2, TBX10, TBX18, TBX19, TBX2, TBX21, TBX22, TBX3, TBX4, TBX5, TBXAS1, TC2N, TCAF2, TCAP, TCEA1, TCEA2, TCEA3, TCEAL1, TCEAL2, TCEAL3, TCEAL5, TCEAL6, TCEAL7,
TCEAL8, TCEAL9, TCEANC2, TCERG1, TCF12, TCF20, TCF21, TCF25, TCF3, TCF4, TCF7L2, TCFL5, TCHH, TCHP, TCIM, TCIRG1, TCL1A, TCL1B, TCN1, TCN2, TCOF1, TCP1, TCP10L2, TCP11L2, TCTA,
TCTN3, TDG, TDO2, TDRD1, TDRD10, TDRD12, TDRD3, TDRD5, TDRD7, TDRD9, TDRKH, TDRP, TEAD3, TEAD4, TEC, TECPR1, TECPR2, TECR, TECTA, TEDC1, TEDC2, TEF, TEK, TEKT1, TEKT2,
TEKT3, TEKT4, TEKT5, TEKTIP1, TEKTL1, TELO2, TENM1, TENM2, TENT4A, TENT4B, TENT5A, TENT5D, TEP1, TERB1, TERB2, TERF2, TERF2IP, TES, TESC, TESK2, TESPA1, TET1, TET2, TEX12, TEX13B,
TEX14, TEX15, TEX2, TEX22, TEX26, TEX264, TEX29, TEX35, TEX47, TEX55, TEX9, TF, TFAM, TFAP2A, TFAP2B, TFAP2C, TFAP2D, TFAP4, TFB1M, TFB2M, TFDP1, TFDP2, TFE3, TFEC, TFF1,
TFF3, TFG, TFIP11, TFPI, TFPT, TFR2, TFRC, TGDS, TGFA, TGFB1I1, TGFB3, TGFBR1, TGFBR3, TGFBRAP1, TGIF1, TGIF2LY, TGM2, TGM3, TGM4, TGM5, TGM6, TGOLN2, TGS1, THADA, THAP11,
THAP12, THAP2, THAP5, THAP6, THAP7, THAP9, THBS2, THBS4, THEM4, THEM6, THEMIS, THEMIS2, THG1L, THNSL1, THOC1, THOC2, THOC3, THOC6, THOC7, THOP1, THRA, THRAP3, THRSP, THSD1, THSD4,
THUMPD1, THUMPD2, THUMPD3, THYN1, TIAM1, TIAM2, TICAM1, TIFA, TIGAR, TIGD1, TIGD3, TIGD4, TIGD6, TIGD7, TIMCC, TIMD4, TIMELESS, TIMM10, TIMM10B, TIMM13, TIMM17A, TIMM17B, TIMM21, TIMM23B, TIMM29,
TIMM44, TIMM50, TIMM8A, TIMM8B, TIMM9, TIMMDC1, TIMP2, TIMP3, TINAG, TIPARP, TIPE3, TIPRL, TJAP1, TJP1, TJP2, TJP3, TK1, TKT, TKTL2, TLCD1, TLCD2, TLCD3B, TLCD4, TLDC2, TLE1,
TLE2, TLK1, TLN1, TLN2, TLR3, TLR4, TLR5, TLR8, TLR9, TLX3, TM2D1, TM2D2, TM2D3, TM4SF1, TM4SF4, TM4SF5, TM6SF1, TM7SF3, TM9SF1, TM9SF2, TM9SF3, TM9SF4, TMA16, TMA7, TMBIM1,
TMBIM6, TMC1, TMC2, TMC3, TMC4, TMC5, TMC6, TMC7, TMC8, TMCC1, TMCC2, TMCC3, TMCO4, TMCO6, TMED1, TMED10, TMED2, TMED3, TMED4, TMED5, TMED6, TMED9, TMEFF2, TMEM107, TMEM108,
TMEM109, TMEM114, TMEM115, TMEM116, TMEM117, TMEM119, TMEM120B, TMEM121, TMEM126A, TMEM126B, TMEM127, TMEM128, TMEM130, TMEM131, TMEM131L, TMEM132A, TMEM132B, TMEM132C, TMEM132E-DT, TMEM134, TMEM138, TMEM139, TMEM143, TMEM144, TMEM150A,
TMEM151A, TMEM154, TMEM156, TMEM160, TMEM161A, TMEM164, TMEM165, TMEM168, TMEM17, TMEM170B, TMEM171, TMEM175, TMEM176A, TMEM179B, TMEM18, TMEM181, TMEM182, TMEM184B, TMEM184C, TMEM186, TMEM187, TMEM192, TMEM196, TMEM198, TMEM200A,
TMEM200C, TMEM201, TMEM202, TMEM204, TMEM205, TMEM208, TMEM209, TMEM212, TMEM213, TMEM215, TMEM218, TMEM219, TMEM222, TMEM223, TMEM225, TMEM229A, TMEM229B, TMEM230, TMEM231, TMEM232, TMEM233, TMEM234, TMEM235, TMEM242, TMEM243,
TMEM244, TMEM245, TMEM248, TMEM25, TMEM252, TMEM253, TMEM254, TMEM255A, TMEM255B, TMEM258, TMEM259, TMEM26, TMEM260, TMEM263, TMEM266, TMEM268, TMEM35B, TMEM38A, TMEM38B, TMEM39A, TMEM39B, TMEM40, TMEM41A, TMEM41B, TMEM43,
TMEM44, TMEM45B, TMEM50B, TMEM51, TMEM51-AS2, TMEM52, TMEM52B, TMEM53, TMEM59L, TMEM61, TMEM62, TMEM63B, TMEM63C, TMEM64, TMEM65, TMEM67, TMEM68, TMEM69, TMEM70, TMEM71, TMEM74, TMEM74B, TMEM78, TMEM87A, TMEM87B,
TMEM88, TMEM8B, TMEM9, TMEM92, TMEM94, TMEM98, TMEM9B, TMF1, TMIE, TMIGD1, TMIGD2, TMLHE, TMOD3, TMPO, TMPPE, TMPRSS11B, TMPRSS11F, TMPRSS12, TMPRSS3, TMPRSS4, TMPRSS5, TMPRSS7, TMPRSS9, TMT1A, TMTC1,
TMTC2, TMTC3, TMTC4, TMUB1, TMUB2, TMX1, TMX2, TMX3, TMX4, TNC, TNFAIP1, TNFAIP2, TNFAIP3, TNFAIP6, TNFAIP8, TNFRSF10A, TNFRSF10B, TNFRSF10C, TNFRSF11A, TNFRSF11B, TNFRSF12A, TNFRSF13B, TNFRSF13C, TNFRSF14, TNFRSF17,
TNFRSF18, TNFRSF19, TNFRSF1A, TNFRSF1B, TNFRSF21, TNFRSF8, TNFRSF9, TNFSF10, TNFSF12, TNFSF13B, TNFSF14, TNFSF15, TNFSF18, TNFSF4, TNFSF9, TNIK, TNIP1, TNIP2, TNIP3, TNK1, TNK2, TNKS, TNMD, TNN, TNNI2,
TNPO1, TNPO2, TNPO3, TNR, TNRC18, TNRC6A, TNRC6C, TNS1, TNS3, TNS4, TOB1, TOB2, TOGARAM2, TOM1, TOM1L1, TOM1L2, TOMM20, TOMM22, TOMM34, TOMM40, TOMM40L, TOMM5, TOMM6, TOMM70, TOP1,
TOP1MT, TOP2A, TOP2B, TOP3A, TOP6BL, TOPAZ1, TOPBP1, TOR1A, TOR1AIP1, TOR1B, TOR3A, TOR4A, TOX, TOX3, TOX4, TP53AIP1, TP53BP1, TP53BP2, TP53I11, TP53I13, TP53I3, TP53INP1, TP53RK, TP53TG3C, TP53TG5,
TP63, TP73, TPBG, TPCN1, TPCN2, TPD52, TPD52L1, TPD52L2, TPD52L3, TPGS2, TPH1, TPH2, TPI1, TPK1, TPM1, TPM3, TPMT, TPP1, TPP2, TPPP2, TPPP3, TPR, TPRA1, TPRG1, TPRKB,
TPRN, TPRX1, TPSAB1, TPST1, TPST2, TPT1, TPX2, TRA2B, TRABD, TRABD2A, TRADD, TRAF1, TRAF2, TRAF3, TRAF3IP3, TRAF4, TRAF5, TRAF6, TRAFD1, TRAIP, TRAK1, TRAK2, TRAM2, TRANK1, TRAP1,
TRAPPC1, TRAPPC11, TRAPPC12, TRAPPC13, TRAPPC14, TRAPPC2, TRAPPC2L, TRAPPC3, TRAPPC5, TRAPPC6A, TRAPPC6B, TRAPPC8, TRAPPC9, TRARG1, TRAT1, TRDMT1, TRDN, TREM1, TREM2, TREML2, TREML4, TRERF1, TREX1, TRIAP1, TRIB3,
TRIM11, TRIM13, TRIM14, TRIM17, TRIM2, TRIM21, TRIM22, TRIM23, TRIM24, TRIM25, TRIM28, TRIM29, TRIM3, TRIM32, TRIM33, TRIM35, TRIM38, TRIM41, TRIM42, TRIM43, TRIM44, TRIM45, TRIM46, TRIM47, TRIM49C,
TRIM5, TRIM50, TRIM52, TRIM54, TRIM55, TRIM56, TRIM58, TRIM59, TRIM60, TRIM61, TRIM64C, TRIM65, TRIM66, TRIM67, TRIM68, TRIM69, TRIM7, TRIM71, TRIM73, TRIM8, TRIML1, TRIO, TRIOBP, TRIP11, TRIP12,
TRIP13, TRIP4, TRIP6, TRIR, TRIT1, TRMO, TRMT1, TRMT10B, TRMT10C, TRMT11, TRMT112, TRMT1L, TRMT2B, TRMT5, TRMT6, TRMT61B, TRMT9B, TRMU, TRNAU1AP, TRNT1, TRO, TROAP, TRPA1, TRPC1, TRPC4AP,
TRPC7, TRPM1, TRPM2, TRPM4, TRPM5, TRPM6, TRPM7, TRPM8, TRPT1, TRPV2, TRPV4, TRRAP, TRUB1, TRUB2, TSACC, TSC1, TSC2, TSC22D2, TSEN15, TSEN2, TSEN34, TSFM, TSG101, TSGA10, TSHR,
TSHZ1, TSHZ2, TSHZ3, TSKS, TSKU, TSLIG1, TSLIG2, TSLIG3A, TSLIG3B, TSLIG3C, TSNAX, TSNAXIP1, TSPAN1, TSPAN12, TSPAN13, TSPAN14, TSPAN15, TSPAN16, TSPAN19, TSPAN2, TSPAN3, TSPAN31, TSPAN32, TSPAN33, TSPAN4,
TSPAN6, TSPAN9, TSPEAR, TSPO, TSPOAP1, TSPYL1, TSPYL2, TSPYL4, TSR1, TSR2, TSR3, TSSC4, TSSK3, TST, TSTD1, TSTD2, TTBK2, TTC1, TTC12, TTC13, TTC14, TTC16, TTC17, TTC19, TTC21A,
TTC21B, TTC22, TTC23, TTC23L, TTC24, TTC27, TTC3, TTC31, TTC32, TTC33, TTC38, TTC4, TTC5, TTC7A, TTC8, TTC9B, TTC9C, TTF1, TTF2, TTI1, TTI2, TTK, TTLL1, TTLL10, TTLL12,
TTLL13, TTLL2, TTLL4, TTLL5, TTLL6, TTLL7, TTLL8, TTLL9, TTN, TTPAL, TTYH1, TTYH3, TUB, TUBA1A, TUBA1B, TUBA1C, TUBA3C, TUBA3E, TUBA4A, TUBA8, TUBAL3, TUBB1, TUBB2A, TUBB2B, TUBB3,
TUBB4A, TUBB4B, TUBB6, TUBB8, TUBD1, TUBE1, TUBG1, TUBG2, TUBGCP2, TUBGCP3, TUBGCP4, TUBGCP5, TUBGCP6, TUFM, TUFT1, TULP3, TULP4, TUSC1, TUSC3, TUT4, TUT7, TVP23A, TWF1, TWNK, TWSG1,
TXK, TXLNA, TXLNB, TXLNG, TXN, TXN2, TXNDC11, TXNDC12, TXNDC15, TXNDC16, TXNDC17, TXNDC5, TXNDC8, TXNDC9, TXNIP, TXNL1, TXNRD1, TXNRD2, TXNRD3, TYK2, TYMS, TYMSOS, TYROBP, TYSND1, TYW1,
TYW2, TYW5, U2AF1, U2AF1L4, U2AF2, U2SURP, UACA, UAP1, UAP1L1, UBA1, UBA2, UBA3, UBA5, UBA52, UBA7, UBAC1, UBAC2, UBALD1, UBAP1, UBAP2L, UBASH3B, UBB, UBC, UBE2C, UBE2E1,
UBE2E2, UBE2E3, UBE2F, UBE2G1, UBE2I, UBE2J1, UBE2K, UBE2M, UBE2N, UBE2NL, UBE2R2, UBE2S, UBE2U, UBE2W, UBE2Z, UBE3A, UBE3B, UBE3C, UBE3D, UBE4A, UBE4B, UBFD1, UBL4A, UBL4B, UBLCP1,
UBN2, UBOX5, UBQLN1, UBQLN2, UBQLNL, UBR1, UBR2, UBR3, UBR4, UBR5, UBR7, UBTD1, UBTD2, UBTF, UBXN1, UBXN10, UBXN11, UBXN4, UBXN6, UBXN7, UCHL3, UCHL5, UCK1, UCKL1, UCMA,
UCN, UCN3, UCP1, UCP2, UCP3, UEVLD, UFC1, UFL1, UFM1, UFSP1, UFSP2, UGCG, UGDH, UGGT1, UGGT2, UGP2, UGT2A1, UGT2B4, UGT3A2, UGT8, UHRF2, ULBP3, ULK2, ULK3, ULK4,
UMODL1, UMODL1-AS1, UMPS, UNC13A, UNC13B, UNC13C, UNC45A, UNC45B, UNC50, UNC5C, UNC5CL, UNC5D, UNC93A, UNC93B1, UNG, UNK, UPB1, UPF1, UPF3A, UPF3B, UPK1B, UPK2, UPK3BL2, UPRT, UQCC1,
UQCC2, UQCC3, UQCC6, UQCRB, UQCRC1, UQCRC2, UQCRFS1, UQCRH, UQCRQ, URB1, URB2, URGCP, URM1, UROC1, UROD, UROS, USB1, USE1, USF1, USF3, USH1C, USH1G, USHBP1, USO1, USP1,
USP10, USP11, USP12, USP13, USP15, USP16, USP17L10, USP17L13, USP17L15, USP17L18, USP17L2, USP17L20, USP17L21, USP2, USP20, USP21, USP22, USP24, USP25, USP28, USP29, USP30, USP31, USP32, USP33,
USP34, USP35, USP37, USP4, USP40, USP42, USP43, USP44, USP45, USP46, USP47, USP48, USP49, USP5, USP50, USP53, USP54, USP6NL, USP7, USP9X, USPL1, UST, UTP11, UTP14A, UTP14C,
UTP18, UTP23, UTP25, UTP3, UTP4, UTP6, UTRN, UTS2, UTS2B, UTY, UVRAG, UVSSA, UXS1, UXT, VAMP5, VAMP7, VAMP8, VANGL1, VANGL2, VAPA, VAPB, VASH1, VASH2, VASN, VASP,
VAT1, VAV1, VAV2, VAV3, VBP1, VCAM1, VCAN, VCF1, VCF2, VCL, VCP, VCPKMT, VDAC1, VDAC2, VDAC3, VEGFA, VEGFD, VENTX, VEPH1, VEZF1, VEZT, VGLL3, VGLL4, VILL, VIM,
VIP, VIPAS39, VIPR1, VIRMA, VIT, VKORC1, VLDLR, VMA12, VMA21, VMA22, VMO1, VMP1, VNN3P, VPREB3, VPS13A, VPS13C, VPS16, VPS18, VPS25, VPS26A, VPS28, VPS29, VPS33A, VPS33B, VPS35,
VPS36, VPS37A, VPS37B, VPS37C, VPS37D, VPS41, VPS45, VPS4A, VPS4B, VPS50, VPS51, VPS8, VPS9D1, VRK1, VRK2, VRK3, VRTN, VSIG1, VSIG2, VSIG4, VSIG8, VSIR, VSTM1, VSTM2A, VSTM4,
VSTM5, VTA1, VTCN1, VTI1A, VTI1B, VWA1, VWA3A, VWA3B, VWA5A, VWA5B1, VWA5B2, VWA8, VWC2, VWC2L, VWCE, VWDE, VWF, VXN, WAC, WAPL, WAS, WASF1, WASF2, WASF3, WASH4P,
WASHC2A, WASHC3, WASHC4, WASHC5, WASL, WBP1, WBP11, WBP1L, WBP2NL, WDCP, WDFY3, WDFY4, WDHD1, WDPCP, WDR1, WDR11, WDR12, WDR13, WDR18, WDR19, WDR24, WDR25, WDR26, WDR27, WDR3,
WDR31, WDR33, WDR35, WDR36, WDR37, WDR41, WDR43, WDR44, WDR45B, WDR47, WDR48, WDR49, WDR53, WDR54, WDR55, WDR59, WDR5B, WDR6, WDR62, WDR64, WDR7, WDR70, WDR72, WDR73, WDR75,
WDR76, WDR77, WDR81, WDR83, WDR87, WDR88, WDR89, WDR90, WDR91, WDR93, WDTC1, WEE1, WEE2, WFDC1, WFDC2, WFDC3, WFDC8, WFIKKN1, WFIKKN2, WHRN, WIF1, WIPF2, WIPF3, WIPI1, WIPI2,
WIZ, WNK1, WNK2, WNK4, WNT10A, WNT10B, WNT16, WNT2, WNT3A, WNT4, WNT6, WNT7A, WNT7B, WNT8A, WNT8B, WNT9A, WNT9B, WRAP53, WRAP73, WRN, WRNIP1, WSB2, WSCD1, WSCD2, WT1,
WTAP, WWC1, WWC2, WWC3, WWOX, WWP1, WWP2, WWTR1, XAF1, XAGE2, XAGE3, XAGE5, XBP1, XCL1, XCL2, XIAP, XIRP2, XK, XKR3, XKR4, XKR6, XKRX, XPC, XPNPEP1, XPNPEP2,
XPO1, XPO5, XPO6, XRCC1, XRCC4, XRCC5, XRCC6, XRN1, XRN2, XTBD1, XYLB, XYLT1, XYLT2, YA011, YAE1, YAF2, YAP1, YARS1, YARS2, YBEY, YBX1, YBX3, YEATS2, YES1, YG018,
YI025, YI029, YIF1A, YIF1B, YIPF2, YIPF3, YIPF4, YIPF6, YIPF7, YJU2, YJU2B, YK004, YK019, YKT6, YLPM1, YOD1, YP010, YP021, YPEL1, YPEL2, YPEL3, YPEL4, YPEL5, YQ037, YRDC,
YS003, YS045, YT011, YTHDC1, YTHDC2, YTHDF2, YU007, YWHAB, YWHAE, YWHAG, YWHAH, YWHAQ, YWHAZ, YY1, YY1AP1, ZAR1L, ZBBX, ZBED10P, ZBED11, ZBED2, ZBED3, ZBED4, ZBED5, ZBED8, ZBED8L,
ZBTB1, ZBTB10, ZBTB11, ZBTB14, ZBTB16, ZBTB17, ZBTB2, ZBTB20, ZBTB21, ZBTB24, ZBTB25, ZBTB26, ZBTB3, ZBTB33, ZBTB34, ZBTB35, ZBTB37, ZBTB4, ZBTB41, ZBTB42, ZBTB44, ZBTB45, ZBTB46, ZBTB48, ZBTB49,
ZBTB5, ZBTB6, ZBTB7A, ZBTB7B, ZBTB8A, ZC2HC1A, ZC2HC1B, ZC2HC1C, ZC3H10, ZC3H11A, ZC3H11D, ZC3H12A, ZC3H12C, ZC3H12D, ZC3H13, ZC3H14, ZC3H15, ZC3H18, ZC3H4, ZC3H6, ZC3H7A, ZC3H7B, ZC3HAV1, ZC3HAV1L, ZC3HC1,
ZC4H2, ZCCHC10, ZCCHC12, ZCCHC14, ZCCHC2, ZCCHC24, ZCCHC3, ZCCHC4, ZCCHC7, ZCCHC8, ZCWPW1, ZCWPW2, ZDBF2, ZDHHC1, ZDHHC12, ZDHHC13, ZDHHC15, ZDHHC17, ZDHHC18, ZDHHC2, ZDHHC20, ZDHHC23, ZDHHC24, ZDHHC3, ZDHHC4,
ZDHHC5, ZDHHC7, ZDHHC9, ZER1, ZFAND2A, ZFAND2B, ZFAND3, ZFAND4, ZFAND5, ZFAND6, ZFC3H1, ZFHX2, ZFHX3, ZFHX4, ZFP1, ZFP14, ZFP2, ZFP28, ZFP3, ZFP30, ZFP36, ZFP36L1, ZFP36L2, ZFP41, ZFP42,
ZFP69B, ZFP90, ZFPL1, ZFPM1, ZFPM2, ZFR, ZFR2, ZFTRAF1, ZFX, ZFY, ZFYVE1, ZFYVE16, ZFYVE19, ZFYVE26, ZFYVE27, ZFYVE28, ZGLP1, ZGPAT, ZHX2, ZHX3, ZIC3, ZIC4, ZIK1, ZKSCAN1, ZKSCAN3,
ZKSCAN4, ZKSCAN5, ZKSCAN7, ZKSCAN8, ZMAT2, ZMAT5, ZMIZ1, ZMIZ2, ZMPSTE24, ZMYM2, ZMYM4, ZMYND10, ZMYND11, ZMYND19, ZMYND8, ZNF101, ZNF106, ZNF114, ZNF121, ZNF124, ZNF132, ZNF133, ZNF134, ZNF135, ZNF140,
ZNF142, ZNF143, ZNF148, ZNF155, ZNF16, ZNF165, ZNF169, ZNF174, ZNF177, ZNF18, ZNF180, ZNF181, ZNF184, ZNF185, ZNF189, ZNF19, ZNF195, ZNF2, ZNF20, ZNF200, ZNF205, ZNF207, ZNF213, ZNF217, ZNF219,
ZNF22, ZNF221, ZNF222, ZNF226, ZNF229, ZNF23, ZNF232, ZNF233, ZNF239, ZNF24, ZNF25, ZNF250, ZNF251, ZNF263, ZNF266, ZNF267, ZNF268, ZNF274, ZNF275, ZNF280A, ZNF280C, ZNF280D, ZNF282, ZNF287, ZNF292,
ZNF296, ZNF3, ZNF30, ZNF318, ZNF320, ZNF322, ZNF324, ZNF326, ZNF329, ZNF333, ZNF33A, ZNF33B, ZNF34, ZNF341, ZNF343, ZNF345, ZNF346, ZNF347, ZNF354B, ZNF354C, ZNF358, ZNF362, ZNF365, ZNF366, ZNF367,
ZNF37A, ZNF383, ZNF384, ZNF391, ZNF394, ZNF396, ZNF397, ZNF404, ZNF407, ZNF408, ZNF410, ZNF414, ZNF417, ZNF418, ZNF420, ZNF425, ZNF426, ZNF428, ZNF436, ZNF438, ZNF439, ZNF44, ZNF440, ZNF442, ZNF443,
ZNF445, ZNF446, ZNF449, ZNF45, ZNF451, ZNF454, ZNF460, ZNF461, ZNF462, ZNF467, ZNF470, ZNF471, ZNF473, ZNF474, ZNF48, ZNF480, ZNF483, ZNF484, ZNF485, ZNF487, ZNF488, ZNF490, ZNF496, ZNF497, ZNF500,
ZNF502, ZNF503, ZNF507, ZNF510, ZNF511, ZNF512, ZNF512B, ZNF513, ZNF514, ZNF516, ZNF518B, ZNF519, ZNF521, ZNF526, ZNF527, ZNF529, ZNF530, ZNF532, ZNF540, ZNF541, ZNF543, ZNF544, ZNF546, ZNF547, ZNF548,
ZNF549, ZNF550, ZNF552, ZNF554, ZNF555, ZNF557, ZNF558, ZNF559, ZNF561, ZNF562, ZNF563, ZNF565, ZNF566, ZNF567, ZNF569, ZNF570, ZNF572, ZNF573, ZNF576, ZNF577, ZNF579, ZNF580, ZNF581, ZNF582, ZNF583,
ZNF584, ZNF586, ZNF587, ZNF589, ZNF592, ZNF593, ZNF596, ZNF598, ZNF599, ZNF605, ZNF607, ZNF608, ZNF609, ZNF610, ZNF613, ZNF614, ZNF615, ZNF618, ZNF619, ZNF620, ZNF622, ZNF623, ZNF624, ZNF626, ZNF627,
ZNF628, ZNF638, ZNF639, ZNF641, ZNF644, ZNF646, ZNF649, ZNF652, ZNF653, ZNF654, ZNF655, ZNF658, ZNF66, ZNF660, ZNF662, ZNF665, ZNF667, ZNF668, ZNF669, ZNF670, ZNF671, ZNF672, ZNF674, ZNF677, ZNF678,
ZNF680, ZNF683, ZNF684, ZNF687, ZNF688, ZNF689, ZNF69, ZNF691, ZNF692, ZNF695, ZNF696, ZNF7, ZNF70, ZNF700, ZNF701, ZNF703, ZNF704, ZNF707, ZNF709, ZNF71, ZNF710, ZNF711, ZNF717, ZNF74, ZNF740,
ZNF746, ZNF747, ZNF749, ZNF750, ZNF75A, ZNF75D, ZNF76, ZNF763, ZNF764, ZNF766, ZNF768, ZNF77, ZNF770, ZNF772, ZNF774, ZNF776, ZNF777, ZNF778, ZNF781, ZNF782, ZNF787, ZNF789, ZNF79, ZNF790, ZNF791,
ZNF792, ZNF799, ZNF8, ZNF80, ZNF800, ZNF804A, ZNF804B, ZNF805, ZNF81, ZNF812P, ZNF813, ZNF814, ZNF816, ZNF821, ZNF827, ZNF83, ZNF830, ZNF831, ZNF835, ZNF837, ZNF839, ZNF84, ZNF844, ZNF846, ZNF85,
ZNF852, ZNF860, ZNF875, ZNF891, ZNF90, ZNF92, ZNG1A, ZNG1B, ZNG1E, ZNG1F, ZNHIT1, ZNHIT6, ZNRD2, ZNRF1, ZP1, ZP2, ZP4, ZPR1, ZRANB1, ZRANB3, ZRSR2, ZRSR2P1, ZSCAN12, ZSCAN16, ZSCAN18,
ZSCAN2, ZSCAN20, ZSCAN21, ZSCAN22, ZSCAN23, ZSCAN25, ZSCAN29, ZSCAN30, ZSCAN31, ZSCAN32, ZSCAN4, ZSCAN5A, ZSCAN5B, ZSCAN5C, ZSCAN9, ZSWIM1, ZSWIM2, ZSWIM5, ZSWIM6, ZSWIM7, ZSWIM8, ZUP1, ZW10, ZWILCH, ZWINT,
ZXDA, ZXDB, ZYG11A, ZYG11B, ZYX

Set: Nasopharynx
